Organism: Schizosaccharomyces pombe
Source: Gene Ontology annotations
Aspect: molecular function
Evidence codes: IBA biological aspect of ancestor; ISS sequence or structural similarity

Genes annotated directly (2):
- glm1 (glomulin): enables, ISS
- glm2: enables, IBA

Further genes annotated to more specific terms (2):
- mad3 (mitotic spindle checkpoint protein Mad3)
- mes1 (protein Mes1)

GO term: ubiquitin-protein transferase inhibitor activity
Binds to and stops, prevents or reduces the activity of a ubiquitin-protein transferase.
Identifier: GO:0055105
Parent terms: is a enzyme inhibitor activity; is a ubiquitin-protein transferase regulator activity
Child terms with annotated genes: ubiquitin ligase inhibitor activity (2)
